Gene set: ATF6
Species: Homo sapiens
Database: Enrichr library BioPlex 2017
Set type: proteins that physically interact with the named protein or belong to its complex
Resource: http://bioplex.hms.harvard.edu/

Genes (14):
CD300E CDH5 CLEC2D CLEC3A ERLEC1 GABRD HLA-E LRRN2 MGAT4C OS9 PCDH20 PCDHAC1 PCDHB11 PCDHB16
